Transcription factor: FOXA2 (forkhead box A2) (part 3 of 5)
Species: Homo sapiens
Database: TFLink, small- and large-scale evidence

Targets, continued:
ISY1, ISYNA1, ITCH, ITFG1, ITFG2, ITGA1, ITGA10, ITGA11, ITGA2, ITGA2B, ITGA3, ITGA4, ITGA5, ITGA6, ITGA7, ITGA8, ITGA9, ITGAD, ITGAE, ITGAL, ITGAM, ITGAV, ITGAX, ITGB1, ITGB1BP1,
ITGB1BP2, ITGB2, ITGB3, ITGB3BP, ITGB4, ITGB5, ITGB6, ITGB7, ITGB8, ITGBL1, ITIH1, ITIH2, ITIH3, ITIH4, ITIH5, ITIH6, ITK, ITLN1, ITLN2, ITM2A, ITM2B, ITM2C, ITPA, ITPK1, ITPKA,
ITPKB, ITPKC, ITPR1, ITPR2, ITPR3, ITPRID1, ITPRID2, ITPRIP, ITPRIPL1, ITPRIPL2, ITSN1, ITSN2, IVD, IVNS1ABP, IWS1, IYD, IZUMO1, IZUMO2, IZUMO3, IZUMO4, JADE1, JADE2, JADE3, JAG1, JAG2,
JAGN1, JAK1, JAK2, JAK3, JAKMIP1, JAKMIP2, JAKMIP3, JAM2, JAM3, JAML, JARID2, JAZF1, JCAD, JCHAIN, JDP2, JHY, JKAMP, JMJD1C, JMJD4, JMJD6, JMJD7, JMJD8, JMY, JOSD1, JOSD2,
JPH1, JPH2, JPH3, JPH4, JPT1, JPT2, JRK, JRKL, JSRP1, JTB, JUN, JUNB, JUND, JUP, KAAG1, KALRN, KANK1, KANK2, KANK3, KANK4, KANSL1, KANSL1L, KANSL2, KANSL3, KANTR,
KARS1, KASH5, KAT14, KAT2A, KAT2B, KAT5, KAT6A, KAT6B, KAT7, KAT8, KATNA1, KATNAL1, KATNAL2, KATNB1, KATNBL1, KATNIP, KAZALD1, KAZN, KBTBD11, KBTBD12, KBTBD2, KBTBD3, KBTBD4, KBTBD6, KBTBD7,
KBTBD8, KCMF1, KCNA1, KCNA2, KCNA4, KCNA5, KCNA6, KCNAB1, KCNAB2, KCNAB3, KCNB1, KCNB2, KCNC1, KCNC2, KCNC3, KCNC4, KCND1, KCND2, KCND3, KCNE1, KCNE2, KCNE3, KCNE4, KCNE5, KCNF1,
KCNG1, KCNG2, KCNG3, KCNG4, KCNH1, KCNH2, KCNH3, KCNH4, KCNH5, KCNH6, KCNH7, KCNH8, KCNIP1, KCNIP2, KCNIP3, KCNIP4, KCNJ1, KCNJ10, KCNJ11, KCNJ12, KCNJ13, KCNJ14, KCNJ15, KCNJ16, KCNJ18,
KCNJ2, KCNJ3, KCNJ4, KCNJ5, KCNJ5-AS1, KCNJ6, KCNJ8, KCNJ9, KCNK1, KCNK10, KCNK12, KCNK13, KCNK15, KCNK16, KCNK2, KCNK3, KCNK4, KCNK5, KCNK6, KCNK7, KCNK9, KCNMA1, KCNMB2, KCNMB3, KCNMB4,
KCNN1, KCNN2, KCNN3, KCNN4, KCNQ1, KCNQ2, KCNQ3, KCNQ4, KCNQ5, KCNRG, KCNS1, KCNS2, KCNS3, KCNT1, KCNT2, KCNV2, KCP, KCTD1, KCTD10, KCTD11, KCTD12, KCTD13, KCTD14, KCTD15, KCTD16,
KCTD17, KCTD18, KCTD19, KCTD2, KCTD20, KCTD21, KCTD3, KCTD4, KCTD5, KCTD6, KCTD7, KCTD8, KCTD9, KDELR1, KDELR2, KDELR3, KDF1, KDM1A, KDM1B, KDM2A, KDM2B, KDM3A, KDM3B, KDM4A, KDM4B,
KDM4C, KDM4D, KDM4F, KDM5A, KDM5B, KDM5C, KDM5D, KDM6A, KDM6B, KDM7A, KDM8, KDR, KDSR, KEAP1, KEL, KERA, KGD4, KHDC1, KHDC1L, KHDC4, KHDRBS1, KHDRBS2, KHDRBS3, KHK, KHNYN,
KHSRP, KIAA0040, KIAA0232, KIAA0319, KIAA0319L, KIAA0408, KIAA0513, KIAA0586, KIAA0753, KIAA0825, KIAA0930, KIAA1143, KIAA1191, KIAA1217, KIAA1328, KIAA1549, KIAA1549L, KIAA1586, KIAA1614, KIAA1671, KIAA1755, KIAA1958, KIAA2012, KIAA2013, KICS2,
KIDINS220, KIF11, KIF12, KIF13A, KIF13B, KIF14, KIF15, KIF16B, KIF17, KIF18A, KIF18B, KIF19, KIF1A, KIF1B, KIF1C, KIF20A, KIF20B, KIF21A, KIF21B, KIF22, KIF23, KIF24, KIF25, KIF26A, KIF26B,
KIF27, KIF2A, KIF2C, KIF3A, KIF3B, KIF3C, KIF4A, KIF4B, KIF5A, KIF5B, KIF5C, KIF6, KIF7, KIF9, KIFAP3, KIFBP, KIFC1, KIFC2, KIFC3, KIN, KIR2DL1, KIR3DL2, KIR3DX1, KIRREL1, KIRREL2,
KIRREL3, KISS1, KISS1R, KIT, KITLG, KIZ, KL, KLB, KLC1, KLC2, KLC3, KLC4, KLF10, KLF11, KLF12, KLF13, KLF14, KLF15, KLF16, KLF17, KLF2, KLF3, KLF4, KLF5, KLF6,
KLF7, KLF8, KLHDC1, KLHDC10, KLHDC2, KLHDC3, KLHDC4, KLHDC7A, KLHDC7B, KLHDC8A, KLHDC8B, KLHDC9, KLHL1, KLHL11, KLHL12, KLHL13, KLHL15, KLHL17, KLHL18, KLHL2, KLHL20, KLHL21, KLHL22, KLHL23, KLHL24,
KLHL25, KLHL26, KLHL27, KLHL28, KLHL29, KLHL3, KLHL31, KLHL32, KLHL33, KLHL34, KLHL35, KLHL36, KLHL38, KLHL4, KLHL40, KLHL41, KLHL42, KLHL5, KLHL6, KLHL7, KLHL8, KLHL9, KLK1, KLK10, KLK11,
KLK12, KLK13, KLK15, KLK2, KLK3, KLK4, KLK5, KLK6, KLK7, KLK8, KLKB1, KLLN, KLRB1, KLRC1, KLRC2, KLRC3, KLRC4, KLRC4-KLRK1, KLRD1, KLRF2, KLRG1, KLRG2, KLRK1, KMO, KMT2A,
KMT2B, KMT2C, KMT2D, KMT2E, KMT5A, KMT5B, KMT5C, KNCN, KNDC1, KNG1, KNL1, KNOP1, KNSTRN, KNTC1, KPNA1, KPNA2, KPNA3, KPNA4, KPNA5, KPNA6, KPNA7, KPNB1, KPRP, KPTN, KRABD1,
KRABD2, KRABD3, KRABD4, KRABD5, KRAS, KRCC1, KREMEN1, KREMEN2, KRI1, KRIT1, KRR1, KRT1, KRT10, KRT10-AS1, KRT12, KRT13, KRT14, KRT15, KRT16, KRT17, KRT18, KRT19, KRT2, KRT20, KRT222,
KRT23, KRT24, KRT27, KRT28, KRT3, KRT31, KRT35, KRT36, KRT37, KRT39, KRT4, KRT40, KRT5, KRT6A, KRT6B, KRT6C, KRT7, KRT75, KRT76, KRT77, KRT79, KRT8, KRT80, KRT81, KRT84,
KRT85, KRT86, KRT9, KRTAP1-1, KRTAP1-3, KRTAP1-4, KRTAP1-5, KRTAP10-10, KRTAP10-12, KRTAP10-4, KRTAP10-5, KRTAP10-6, KRTAP10-7, KRTAP10-9, KRTAP12-1, KRTAP12-3, KRTAP13-2, KRTAP17-1, KRTAP19-1, KRTAP19-2, KRTAP19-8, KRTAP2-1, KRTAP2-3, KRTAP2-4, KRTAP20-2,
KRTAP20-4, KRTAP22-1, KRTAP23-1, KRTAP24-1, KRTAP3-1, KRTAP3-2, KRTAP3-3, KRTAP4-1, KRTAP4-11, KRTAP4-12, KRTAP4-2, KRTAP4-3, KRTAP4-4, KRTAP4-5, KRTAP4-6, KRTAP4-8, KRTAP5-10, KRTAP5-2, KRTAP5-3, KRTAP5-5, KRTAP5-7, KRTAP9-1, KRTAP9-2, KRTAP9-3, KRTAP9-6,
KRTAP9-8, KRTCAP2, KRTCAP3, KRTDAP, KSR1, KSR2, KTI12, KTN1, KXD1, KY, KYAT1, KYAT3, KYNU, L1CAM, L1TD1, L2HGDH, L3HYPDH, L3MBTL1, L3MBTL2, L3MBTL3, L3MBTL4, LACC1, LACRT, LACTB, LACTB2,
LAD1, LAG3, LAGE3, LAIR1, LALBA, LAMA1, LAMA2, LAMA3, LAMA4, LAMA5, LAMB1, LAMB2, LAMB3, LAMB4, LAMC1, LAMC2, LAMC3, LAMP1, LAMP2, LAMP3, LAMP5, LAMTOR1, LAMTOR2, LAMTOR3, LAMTOR4,
LAMTOR5, LANCL1, LANCL2, LAP3, LAPTM4A, LAPTM4B, LAPTM5, LARGE1, LARGE2, LARP1, LARP1B, LARP4, LARP4B, LARP6, LARP7, LARS1, LARS2, LAS1L, LASP1, LASP1NB, LAT, LAT2, LATS1, LATS2, LAX1,
LAYN, LBH, LBHD1, LBHD2, LBP, LBR, LBX1, LBX2, LCA5, LCA5L, LCAT, LCE1A, LCE1E, LCE1F, LCE3A, LCE3D, LCE3E, LCE6A, LCK, LCLAT1, LCMT1, LCMT2, LCN1, LCN10, LCN12,
LCN15, LCN2, LCN6, LCN8, LCNL1, LCOR, LCORL, LCP1, LCP2, LCT, LCTL, LDAF1, LDAH, LDB1, LDB2, LDB3, LDHA, LDHAL6A, LDHAL6B, LDHB, LDHC, LDHD, LDLR, LDLRAD1, LDLRAD2,
LDLRAD3, LDLRAD4, LDLRAP1, LDOC1, LEAP2, LEF1, LEFTY1, LEFTY2, LEKR1, LELP1, LEMD1, LEMD2, LEMD3, LENEP, LENG1, LENG8, LEO1, LEP, LEPR, LEPROT, LEPROTL1, LETM1, LETM2, LETMD1, LEUTX,
LFNG, LGALS1, LGALS12, LGALS13, LGALS16, LGALS2, LGALS3, LGALS3BP, LGALS4, LGALS7, LGALS8, LGALS9, LGALSL, LGI1, LGI2, LGI3, LGI4, LGMN, LGR4, LGR5, LGR6, LGSN, LHCGR, LHFPL1, LHFPL2,
LHFPL3, LHFPL4, LHFPL5, LHFPL6, LHFPL7, LHPP, LHX1, LHX2, LHX3, LHX4, LHX5, LHX6, LHX8, LHX9, LIAS, LIAT1, LIF, LIFR, LIG1, LIG3, LIG4, LILRA2, LILRA4, LILRA5, LILRB1,
LILRB3, LILRB4, LILRB5, LIM2, LIMA1, LIMCH1, LIMD1, LIMD2, LIME1, LIMK1, LIMK2, LIMS1, LIMS2, LIN28A, LIN28B, LIN37, LIN52, LIN54, LIN7A, LIN7B, LIN7C, LIN9, LINC02693, LINC02694, LINC02881,
LINC02898, LINC02914, LINC02961, LINC03041, LINGO1, LINGO3, LINS1, LIPA, LIPC, LIPE, LIPF, LIPG, LIPH, LIPN, LIPT1, LIPT2, LITAF, LITAFD, LIX1, LIX1L, LKAAEAR1, LLGL1, LLGL2, LLPH, LMAN1,
LMAN1L, LMAN2, LMAN2L, LMBR1, LMBR1L, LMBRD1, LMBRD2, LMCD1, LMF1, LMF2, LMLN, LMNA, LMNB1, LMNB2, LMNTD1, LMNTD2, LMO1, LMO2, LMO3, LMO4, LMO7, LMOD1, LMOD2, LMOD3, LMTK1,
LMTK2, LMTK3, LMX1A, LMX1B, LNP1, LNPEP, LNPK, LNX1, LNX2, LOC100505841, LOC102723971, LOC102724594, LOC112694756, LOC114841037, LOC400499, LOC441493, LOC645967, LOC730098, LONP1, LONP2, LONRF1, LONRF2, LONRF3, LORICRIN, LOX,
LOXHD1, LOXL1, LOXL2, LOXL3, LOXL4, LPA, LPAR1, LPAR2, LPAR3, LPAR4, LPAR5, LPAR6, LPCAT1, LPCAT2, LPCAT3, LPCAT4, LPGAT1, LPIN1, LPIN2, LPIN3, LPL, LPO, LPP, LPXN, LRAT,
LRATD1, LRATD2, LRBA, LRCH1, LRCH2, LRCH3, LRCH4, LRCOL1, LRFN2, LRFN3, LRFN4, LRFN5, LRG1, LRGUK, LRIF1, LRIG1, LRIG2, LRIG3, LRIT1, LRIT3, LRMDA, LRP1, LRP10, LRP11, LRP12,
LRP1B, LRP2, LRP2BP, LRP3, LRP4, LRP5, LRP5L, LRP6, LRP8, LRPAP1, LRPPRC, LRR1, LRRC1, LRRC10, LRRC10B, LRRC14, LRRC15, LRRC17, LRRC19, LRRC2, LRRC20, LRRC23, LRRC24, LRRC25, LRRC26,
LRRC27, LRRC28, LRRC31, LRRC32, LRRC34, LRRC36, LRRC37A3, LRRC37B, LRRC38, LRRC39, LRRC3B, LRRC3C, LRRC4, LRRC40, LRRC41, LRRC42, LRRC43, LRRC45, LRRC46, LRRC47, LRRC49, LRRC4B, LRRC4C, LRRC52, LRRC53,
LRRC55, LRRC56, LRRC57, LRRC58, LRRC59, LRRC61, LRRC63, LRRC66, LRRC69, LRRC7, LRRC70, LRRC71, LRRC72, LRRC73, LRRC74A, LRRC74B, LRRC75A, LRRC75B, LRRC8A, LRRC8B, LRRC8C, LRRC8D, LRRC8E, LRRC9, LRRCC1,
LRRD1, LRRFIP1, LRRFIP2, LRRIQ1, LRRIQ3, LRRIQ4, LRRK1, LRRK2, LRRN1, LRRN2, LRRN3, LRRN4, LRRN4CL, LRRTM1, LRRTM2, LRRTM3, LRRTM4, LRSAM1, LRTM1, LRTM2, LRTOMT, LRWD1, LSAMP, LSG1, LSM1,
LSM10, LSM11, LSM12, LSM14A, LSM14B, LSM2, LSM3, LSM4, LSM5, LSM6, LSM7, LSM8, LSMEM1, LSMEM2, LSP1, LSR, LSS, LST1, LTA, LTA4H, LTAP1, LTB, LTB4R, LTB4R2, LTBP1,
LTBP2, LTBP3, LTBP4, LTBR, LTC4S, LTF, LTK, LTN1, LTO1, LTV1, LUC7L, LUC7L2, LUC7L3, LUM, LURAP1, LURAP1L, LUZP1, LUZP2, LUZP6, LVRN, LXN, LY6E, LY6G5B, LY6G5C, LY6G6D,
LY6G6E, LY6K, LY6L, LY75, LY86, LY9, LY96, LYAR, LYG1, LYG2, LYL1, LYLDT1, LYN, LYNX1, LYPD1, LYPD3, LYPD4, LYPD5, LYPD6, LYPD6B, LYPD8, LYPLA1, LYPLA2, LYPLAL1, LYRM1,
LYRM2, LYRM4, LYRM7, LYRM9, LYSET, LYSMD1, LYSMD2, LYSMD3, LYSMD4, LYST, LYZ, LYZL1, LYZL2, LYZL4, LYZL6, LZIC, LZTFL1, LZTR1, LZTS1, LZTS2, LZTS3, M1AP, M6PR, MAB21L1, MAB21L2,
MAB21L3, MAB21L4, MACC1, MACF1, MACIR, MACO1, MACROD1, MACROD2, MACROH2A1, MACROH2A2, MAD1L1, MAD2L1, MAD2L1BP, MAD2L2, MADCAM1, MADD, MAEA, MAEL, MAF, MAF1, MAFA, MAFB, MAFF, MAFG, MAFK,
MAG, MAGEA10, MAGEA11, MAGEA12, MAGEA4, MAGEA8, MAGEB1, MAGEB16, MAGEB2, MAGED1, MAGED2, MAGEE2, MAGEF1, MAGEH1, MAGEL2, MAGI1, MAGI2, MAGI3, MAGIX, MAGOH, MAGOHB, MAGT1, MAIP1, MAJIN, MAK,
MAK16, MAL, MAL2, MALL, MALRD1, MALSU1, MALT1, MAMDC2, MAMDC4, MAML1, MAML2, MAML3, MAMLD1, MAMSTR, MAN1A1, MAN1A2, MAN1B1, MAN1C1, MAN2A1, MAN2A2, MAN2B1, MAN2B2, MAN2C1, MANBA, MANBAL,
MANEA, MANEAL, MANF, MANSC1, MANSC4, MAOA, MAOB, MAP10, MAP1A, MAP1B, MAP1LC3A, MAP1LC3B, MAP1LC3B2, MAP1S, MAP2, MAP2K1, MAP2K2, MAP2K3, MAP2K4, MAP2K5, MAP2K6, MAP2K7, MAP3K1, MAP3K10, MAP3K11,
MAP3K12, MAP3K13, MAP3K14, MAP3K15, MAP3K19, MAP3K2, MAP3K20, MAP3K21, MAP3K3, MAP3K4, MAP3K5, MAP3K6, MAP3K7, MAP3K7CL, MAP3K8, MAP3K9, MAP4, MAP4K1, MAP4K2, MAP4K3, MAP4K4, MAP4K5, MAP6, MAP6D1, MAP7,
MAP7D1, MAP7D2, MAP7D3, MAP9, MAPDA, MAPK1, MAPK10, MAPK11, MAPK12, MAPK13, MAPK14, MAPK15, MAPK1IP1L, MAPK3, MAPK4, MAPK6, MAPK7, MAPK8, MAPK8IP1, MAPK8IP2, MAPK8IP3, MAPK9, MAPKAP1, MAPKAPK2, MAPKAPK3,
MAPKAPK5, MAPKBP1, MAPRE1, MAPRE2, MAPRE3, MAPT, MARCHF1, MARCHF10, MARCHF11, MARCHF2, MARCHF3, MARCHF4, MARCHF5, MARCHF6, MARCHF7, MARCHF8, MARCHF9, MARCKS, MARCKSL1, MARCO, MARF1, MARK1, MARK2, MARK3, MARK4,
MARS1, MARS2, MARVELD1, MARVELD2, MARVELD3, MAS1, MASP1, MASP2, MAST1, MAST2, MAST3, MAST4, MASTL, MAT1A, MAT2A, MAT2B, MATCAP1, MATCAP2, MATK, MATN1, MATN2, MATN3, MATN4, MATR3, MAU2,
MAVS, MAX, MAZ, MB, MB21D2, MBD1, MBD2, MBD3, MBD3L1, MBD4, MBD5, MBD6, MBIP, MBL2, MBLAC1, MBLAC2, MBNL1, MBNL2, MBNL3, MBOAT1, MBOAT2, MBOAT4, MBOAT7, MBP, MBTD1,
MBTPS1, MBTPS2, MC1R, MC3R, MC4R, MC5R, MCAM, MCAT, MCC, MCCC1, MCCC2, MCCD1, MCEE, MCF2, MCF2L, MCF2L2, MCFD2, MCHR1, MCIDAS, MCL1, MCM10, MCM2, MCM3, MCM3AP, MCM4,
MCM5, MCM6, MCM7, MCM8, MCM9, MCMBP, MCMDC2, MCOLN1, MCOLN2, MCOLN3, MCPH1, MCRIP1, MCRIP2, MCRS1, MCTP1, MCTP2, MCTS1, MCU, MCUB, MCUR1, MDC1, MDFI, MDFIC, MDGA1, MDGA2,
MDH1, MDH1B, MDH2, MDK, MDM2, MDM4, MDN1, MDP1, MDS2, ME1, ME2, ME3, MEA1, MEAF6, MEAK7, MECOM, MECP2, MECR, MED1, MED10, MED11, MED12, MED12L, MED13, MED13L,
MED14, MED15, MED16, MED17, MED18, MED19, MED20, MED21, MED22, MED23, MED24, MED25, MED26, MED27, MED28, MED29, MED30, MED31, MED4, MED6, MED7, MED8, MED9, MEDAG, MEF2A,
MEF2B, MEF2C, MEF2D, MEFV, MEGF10, MEGF11, MEGF6, MEGF8, MEGF9, MEI1, MEI4, MEIG1, MEIKIN, MEIOB, MEIOC, MEIOSIN, MEIS1, MEIS2, MEIS3, MELK, MELTF, MEMO1, MEN1, MEOX1, MEOX2,
MEP1A, MEPCE, MERTK, MESD, MESP1, MESP2, MEST, MET, METAP1, METAP1D, METAP2, METRN, METRNL, METTL1, METTL13, METTL14, METTL15, METTL16, METTL17, METTL18, METTL21A, METTL22, METTL23, METTL24, METTL25,
METTL25B, METTL26, METTL27, METTL2A, METTL2B, METTL3, METTL4, METTL5, METTL6, METTL8, METTL9, MEX3A, MEX3B, MEX3C, MEX3D, MFAP1, MFAP2, MFAP3, MFAP3L, MFAP4, MFAP5, MFF, MFGE8, MFHAS1, MFN1,
MFN2, MFNG, MFRP, MFSD1, MFSD11, MFSD12, MFSD2A, MFSD2B, MFSD6, MFSD6L, MFSD8, MGA, MGAM, MGARP, MGAT1, MGAT2, MGAT3, MGAT4A, MGAT4B, MGAT4C, MGAT4D, MGAT5, MGAT5B, MGLL, MGME1,
MGMT, MGP, MGRN1, MGST1, MGST2, MGST3, MIA, MIA2, MIA3, MIB1, MIB2, MICAL1, MICAL2, MICAL3, MICALL1, MICALL2, MICB, MICOS10, MICOS10-NBL1, MICOS13, MICU1, MICU2, MICU3, MID1, MID1IP1,
MID2, MIDEAS, MIDN, MIEF1, MIEF2, MIEN1, MIER1, MIER2, MIER3, MIF, MIF4GD, MIGA1, MIGA2, MIIP, MILR1, MIMS1, MIMS2, MINAR1, MINDY1, MINDY2, MINDY3, MINDY4, MINK1, MINPP1, MIOS,
MIOX, MIP, MIPEP, MIPOL1, MIR1915HG, MIR9-1HG, MIS12, MIS18A, MIS18BP1, MISFA, MISO1, MISP, MISP3, MITD1, MITF, MIX23, MIXL1, MKI67, MKKS, MKLN1, MKNK1, MKNK2, MKRN1, MKRN2, MKRN2OS,
MKRN3, MKS1, MKX, MLANA, MLC1, MLEC, MLF1, MLF2, MLH1, MLH3, MLIP, MLKL, MLLT1, MLLT10, MLLT11, MLLT3, MLLT6, MLNR, MLPH, MLST8, MLX, MLXIP, MLXIPL, MLYCD, MMAA,
MMAB, MMACHC, MMADHC, MMD, MME, MMEL1, MMGT1, MMP1, MMP10, MMP11, MMP12, MMP13, MMP14, MMP15, MMP16, MMP17, MMP2, MMP20, MMP21, MMP23B, MMP24, MMP24OS, MMP25, MMP26, MMP27,
MMP28, MMP3, MMP7, MMP9, MMRN1, MMRN2, MMS19, MMS22L, MMUT, MN1, MNAT1, MND1, MNMIP1, MNS1, MNT, MNX1, MOAP1, MOB1A, MOB1B, MOB2, MOB3A, MOB3B, MOB3C, MOB4, MOBP,
MOCOS, MOCS1, MOCS2, MOCS3, MOG, MOGAT1, MOGAT2, MOGAT3, MOGS, MOK, MON1A, MON1B, MON2, MORC1, MORC2, MORC3, MORC4, MORF4L1, MORF4L2, MORN1, MORN2, MORN3, MORN4, MORN5, MOS,
MOSMO, MOSPD1, MOSPD2, MOSPD3, MOV10, MOV10L1, MOXD1, MPC1, MPC1L, MPC2, MPDU1, MPDZ, MPG, MPHOSPH10, MPHOSPH6, MPHOSPH8, MPHOSPH9, MPI, MPIG6B, MPLKIP, MPND, MPO, MPP1, MPP2, MPP3,
MPP4, MPP7, MPPE1, MPPED1, MPPED2, MPRIP, MPST, MPV17, MPV17L, MPV17L2, MPZ, MPZL1, MPZL2, MPZL3, MR1, MRAP, MRAP2, MRAS, MRC1, MRC2, MRE11, MREG, MRFAP1, MRFAP1L1, MRGBP,
MRGPRE, MRGPRF, MRGPRG, MRGPRX1, MRI1, MRLN, MRM1, MRM2, MRM3, MRNIP, MRO, MROH1, MROH2A, MROH2B, MROH5, MROH6, MROH7, MROH8, MROH9, MRPL1, MRPL10, MRPL11, MRPL12, MRPL13, MRPL14,
MRPL15, MRPL16, MRPL17, MRPL18, MRPL19, MRPL2, MRPL20, MRPL21, MRPL22, MRPL24, MRPL27, MRPL28, MRPL3, MRPL30, MRPL32, MRPL33, MRPL34, MRPL35, MRPL36, MRPL37, MRPL38, MRPL39, MRPL4, MRPL40, MRPL41,
MRPL42, MRPL43, MRPL44, MRPL45, MRPL46, MRPL47, MRPL48, MRPL49, MRPL50, MRPL51, MRPL52, MRPL53, MRPL54, MRPL55, MRPL57, MRPL58, MRPL9, MRPS10, MRPS11, MRPS12, MRPS14, MRPS15, MRPS16, MRPS17, MRPS18A,
MRPS18B, MRPS18C, MRPS2, MRPS21, MRPS22, MRPS23, MRPS24, MRPS25, MRPS26, MRPS27, MRPS28, MRPS30, MRPS31, MRPS33, MRPS34, MRPS35, MRPS5, MRPS6, MRPS7, MRPS9, MRRF, MRS2, MRTFA, MRTFB, MRTO4,
MS4A1, MS4A13, MS4A14, MS4A15, MS4A18, MS4A3, MS4A5, MS4A6E, MS4A8, MSANTD1, MSANTD2, MSANTD3, MSANTD4, MSC, MSGN1, MSH2, MSH3, MSH4, MSH5, MSH6, MSI1, MSI2, MSL1, MSL2, MSL3,
MSLN, MSLNL, MSMB, MSMO1, MSMP, MSN, MSR1, MSRA, MSRB1, MSRB2, MSRB3, MSS51, MST1, MST1R, MSTN, MSTO1, MSX1, MSX2, MT-ATP6, MT-ATP8, MT-CO1, MT-CO2, MT-CO3, MT-CYB, MT-ND1,
MT-ND2, MT-ND3, MT-ND4, MT-ND4L, MT-ND5, MT-ND6, MT1A, MT1B, MT1E, MT1F, MT1G, MT1H, MT1HL1, MT1M, MT1X, MT2A, MT3, MT4, MTA1, MTA2, MTA3, MTAP, MTARC1, MTARC2, MTBP,
MTCH1, MTCH2, MTCL1, MTCL2, MTCL3, MTCP1, MTDH, MTERF1, MTERF2, MTERF3, MTERF4, MTF1, MTF2, MTFMT, MTFP1, MTFR1, MTFR1L, MTFR2, MTG1, MTG2, MTHFD1, MTHFD1L, MTHFD2, MTHFD2L, MTHFR,
MTHFS, MTHFSD, MTIF2, MTIF3, MTLN, MTM1, MTMR1, MTMR10, MTMR11, MTMR12, MTMR14, MTMR2, MTMR3, MTMR4, MTMR6, MTMR7, MTMR8, MTMR9, MTNAP1, MTNR1A, MTNR1B, MTO1, MTOR, MTPAP, MTPN,
MTR, MTRES1, MTREX, MTRF1, MTRF1L, MTRFR, MTRNR2L1, MTRNR2L12, MTRNR2L3, MTRNR2L8, MTRR, MTSS1, MTSS2, MTTP, MTURN, MTUS1, MTUS2, MTX1, MTX2, MTX3, MUC1, MUC12, MUC13, MUC15, MUC19,
MUC2, MUC20, MUC22, MUC3A, MUC4, MUC5AC, MUC5B, MUC6, MUC7, MUCL1, MUCL3, MUL1, MUS81, MUSK, MUSTN1, MUTYH, MVB12A, MVB12B, MVD, MVK, MVP, MX1, MX2, MXD1, MXD3,
MXD4, MXI1, MXRA7, MXRA8, MYADM, MYADML2, MYB, MYBBP1A, MYBL1, MYBL2, MYBPC1, MYBPC2, MYBPC3, MYBPHL, MYC, MYCBP, MYCBP2, MYCBPAP, MYCL, MYCN, MYCT1, MYD88, MYDGF, MYEF2, MYEOV,
MYF5, MYG1, MYH10, MYH11, MYH14, MYH15, MYH3, MYH7, MYH7B, MYH8, MYH9, MYL10, MYL11, MYL12A, MYL12B, MYL2, MYL3, MYL4, MYL5, MYL6, MYL6B, MYL7, MYL9, MYLIP, MYLK,
MYLK2, MYLK3, MYLK4, MYMK, MYNN, MYO10, MYO15A, MYO15B, MYO16, MYO18A, MYO18B, MYO19, MYO1A, MYO1B, MYO1C, MYO1D, MYO1E, MYO1F, MYO1G, MYO1H, MYO3A, MYO3B, MYO5A, MYO5B, MYO5C,
MYO6, MYO7A, MYO7B, MYO9A, MYO9B, MYOC, MYOCD, MYOCOS, MYOD1, MYOF, MYOG, MYOM1, MYOM2, MYOM3, MYORG, MYOT, MYOZ1, MYOZ3, MYPN, MYPOP, MYRF, MYRFL, MYRIP, MYSM1, MYT1,
MYT1L, MYZAP, MZB1, MZF1, MZT1, MZT2A, MZT2B, N4BP1, N4BP2, N4BP2L1, N4BP2L2, N4BP3, NAA10, NAA15, NAA16, NAA20, NAA25, NAA30, NAA35, NAA38, NAA40, NAA50, NAA60, NAA80, NAAA,
NAALAD2, NAALADL1, NAALADL2, NAB1, NAB2, NABP1, NABP2, NACA, NACA2, NACAD, NACC1, NACC2, NADK, NADK2, NADSYN1, NAE1, NAF1, NAGA, NAGK, NAGLU, NAGPA, NAGS, NAIF1, NALCN, NALF1,
NALF2, NAMPT, NANOG, NANOGP8, NANOS1, NANOS3, NANP, NANS, NAP1L1, NAP1L2, NAP1L3, NAP1L4, NAP1L6P, NAPA, NAPB, NAPEPLD, NAPG, NAPRT, NAPSA, NARF, NARS1, NARS2, NASP, NAT1, NAT10,
NAT14, NAT16, NAT2, NAT8, NAT9, NATD1, NAV1, NAV2, NAV3, NAXD, NAXE, NBAS, NBDY, NBEA, NBEAL1, NBEAL2, NBL1, NBN, NBPF1, NBPF11, NBPF12, NBPF14, NBPF15, NBPF19, NBPF26,
NBPF3, NBPF9, NBR1, NCALD, NCAM1, NCAM2, NCAN, NCAPD2, NCAPD3, NCAPG, NCAPG2, NCAPH, NCAPH2, NCBP1, NCBP2, NCBP2AS2, NCBP2L, NCBP3, NCDN, NCEH1, NCF2, NCF4, NCK1, NCK2, NCKAP1,
NCKAP1L, NCKAP5, NCKAP5L, NCKIPSD, NCLN, NCMAP, NCOA1, NCOA2, NCOA3, NCOA4, NCOA5, NCOA6, NCOA7, NCOR1, NCOR2, NCR1, NCR2, NCR3LG1, NCS1, NCSTN, NDC1, NDC80, NDE1, NDEL1, NDFIP1,
NDFIP2, NDN, NDNF, NDOR1, NDP, NDRG1, NDRG2, NDRG3, NDRG4, NDST1, NDST2, NDST3, NDST4, NDUFA1, NDUFA10, NDUFA11, NDUFA12, NDUFA13, NDUFA2, NDUFA3, NDUFA5, NDUFA6, NDUFA7, NDUFA8, NDUFA9,
NDUFAB1, NDUFAF1, NDUFAF2, NDUFAF3, NDUFAF4, NDUFAF5, NDUFAF6, NDUFAF7, NDUFAF8, NDUFB1, NDUFB10, NDUFB11, NDUFB2, NDUFB3, NDUFB4, NDUFB5, NDUFB6, NDUFB7, NDUFB8, NDUFB9, NDUFC1, NDUFC2, NDUFC2-KCTD14, NDUFS1, NDUFS2,
NDUFS3, NDUFS4, NDUFS5, NDUFS6, NDUFS7, NDUFS8, NDUFV1, NDUFV2, NDUFV3, NEB, NEBL, NECAB1, NECAB2, NECAB3, NECAP1, NECAP2, NECTIN1, NECTIN2, NECTIN3, NECTIN4, NEDD1, NEDD4, NEDD4L, NEDD8, NEDD8-MDP1,
NEDD9, NEFH, NEFL, NEFM, NEGR1, NEIL1, NEIL2, NEIL3, NEK1, NEK10, NEK11, NEK2, NEK3, NEK4, NEK5, NEK6, NEK7, NEK8, NEK9, NELFA, NELFB, NELFCD, NELFE, NELL1, NELL2,
NEMF, NEMP1, NEMP2, NENF, NEO1, NES, NET1, NETO1, NETO2, NEU1, NEU3, NEU4, NEURL1, NEURL1B, NEURL2, NEURL3, NEURL4, NEUROD1, NEUROD2, NEUROD4, NEUROD6, NEUROG1, NEUROG2, NEUROG3, NEXN,
NF1, NF2, NFAM1, NFASC, NFAT5, NFATC1, NFATC2, NFATC2IP, NFATC3, NFATC4, NFE2, NFE2L1, NFE2L2, NFE2L3, NFIA, NFIB, NFIC, NFIL3, NFIX, NFKB1, NFKB2, NFKBIA, NFKBIB, NFKBID, NFKBIE,
NFKBIL1, NFKBIZ, NFRKB, NFS1, NFU1, NFX1, NFXL1, NFYA, NFYB, NFYC, NGB, NGDN, NGEF, NGF, NGFR, NGLY1, NGRN, NHEJ1, NHERF1, NHERF2, NHERF4, NHLH2, NHLRC1, NHLRC2, NHLRC3,
NHP2, NHS, NHSL1, NHSL2, NHSL3, NIBAN1, NIBAN2, NIBAN3, NICN1, NICOL1, NID1, NID2, NIF3L1, NIFK, NIM1K, NIN, NINJ1, NINJ2, NINL, NIP7, NIPA1, NIPA2, NIPAL1, NIPAL2, NIPAL3,
NIPAL4, NIPBL, NIPSNAP1, NIPSNAP2, NIPSNAP3A, NIPSNAP3B, NISCH, NIT1, NIT2, NKAIN1, NKAIN2, NKAIN3, NKAIN4, NKAP, NKAPD1, NKAPL, NKD1, NKD2, NKG7, NKIRAS1, NKIRAS2, NKPD1, NKRF, NKTR, NKX1-1,
NKX1-2, NKX2-1, NKX2-2, NKX2-3, NKX2-4, NKX2-6, NKX2-8, NKX3-1, NKX3-2, NKX6-1, NKX6-2, NKX6-3, NLE1, NLGN1, NLGN2, NLGN3, NLGN4X, NLGN4Y, NLK, NLN, NLRC3, NLRC4, NLRC5, NLRP1, NLRP10,
NLRP11, NLRP12, NLRP14, NLRP2, NLRP3, NLRP4, NLRP6, NLRP7, NLRP9, NLRX1, NMB, NMBR, NMD3, NME1, NME2, NME3, NME4, NME5, NME6, NME7, NME8, NME9, NMI, NMNAT1, NMNAT2,
NMNAT3, NMRAL1, NMRK1, NMRK2, NMT1, NMT2, NMU, NMUR1, NNAT, NNMT, NNT, NOA1, NOAZFP, NOB1, NOC2L, NOC3L, NOC4L, NOCT, NOD1, NOD2, NODAL, NOG, NOL10, NOL11, NOL12,
NOL3, NOL4, NOL4L, NOL6, NOL7, NOL8, NOL9, NOLC1, NOM1, NOMO1, NOMO2, NOMO3, NONO, NOP10, NOP14, NOP16, NOP2, NOP53, NOP56, NOP58, NOP9, NOPCHAP1, NOS1, NOS1AP, NOS2,
NOS3, NOSIP, NOSTRIN, NOTCH1, NOTCH2, NOTCH2NLA, NOTCH3, NOTCH4, NOTO, NOTUM, NOVA1, NOVA2, NOX1, NOX3, NOX4, NOX5, NOXA1, NOXO1, NOXRED1, NPAP1, NPAS1, NPAS2, NPAS3, NPAS4, NPAT,
NPB, NPC1, NPC1L1, NPC2, NPDC1, NPEPL1, NPEPPS, NPFF, NPFFR1, NPFFR2, NPHP1, NPHP3, NPHP4, NPHS1, NPHS2, NPIPB2, NPIPB4, NPIPB8, NPL, NPLOC4, NPM1, NPM2, NPM3, NPNT, NPPB,
NPPC, NPR1, NPR2, NPR3, NPRL2, NPRL3, NPS, NPSR1, NPTN, NPTX1, NPTX2, NPTXR, NPW, NPY, NPY1R, NPY2R, NQO1, NQO2, NR0B1, NR0B2, NR1D1, NR1D2, NR1H2, NR1H3, NR1H4,
NR1I2, NR1I3, NR2C1, NR2C2, NR2C2AP, NR2E1, NR2E3, NR2F1, NR2F2, NR2F6, NR3C1, NR3C2, NR4A1, NR4A2, NR4A3, NR5A1, NR5A2, NR6A1, NRARP, NRAS, NRBF2, NRBP1, NRBP2, NRCAM, NRDC,
NRDE2, NREP, NRF1, NRG1, NRG2, NRG3, NRG4, NRGN, NRIP1, NRIP2, NRIP3, NRK, NRL, NRM, NRN1, NRN1L, NRP1, NRP2, NRROS, NRSN1, NRSN2, NRTN, NRXN1, NRXN2, NRXN3,
NSA2, NSD1, NSD2, NSD3, NSDHL, NSF, NSFL1C, NSG1, NSG2, NSL1, NSMAF, NSMCE1, NSMCE2, NSMCE3, NSMCE4A, NSMF, NSRP1, NSUN2, NSUN3, NSUN4, NSUN5, NSUN6, NSUN7, NT5C, NT5C1A,
NT5C1B, NT5C1B-RDH14, NT5C2, NT5C3A, NT5C3B, NT5DC1, NT5DC2, NT5DC3, NT5DC4, NT5E, NT5M, NTAN1, NTAQ1, NTF3, NTF4, NTHL1, NTM, NTMT1, NTMT2, NTN1, NTN3, NTN4, NTN5, NTNG1, NTNG2,
NTPCR, NTRK1, NTRK2, NTRK3, NTS, NTSR1, NTSR2, NUAK1, NUAK2, NUB1, NUBP1, NUBP2, NUBPL, NUCB1, NUCB2, NUCKS1, NUCLEOLIN, NUDC, NUDCD1, NUDCD2, NUDCD3, NUDT1, NUDT11, NUDT12, NUDT13,
NUDT14, NUDT15, NUDT16, NUDT16L1, NUDT17, NUDT18, NUDT19, NUDT2, NUDT21, NUDT22, NUDT3, NUDT4, NUDT4B, NUDT5, NUDT6, NUDT7, NUDT8, NUDT9, NUF2, NUFIP1, NUFIP2, NUGGC, NUMA1, NUMB, NUMBL,
NUP107, NUP133, NUP153, NUP155, NUP160, NUP188, NUP205, NUP210, NUP210L, NUP214, NUP35, NUP37, NUP42, NUP43, NUP50, NUP54, NUP58, NUP62, NUP62CL, NUP85, NUP88, NUP93, NUP98, NUPR1, NUPR2,
NUS1, NUSAP1, NUTF2, NUTM1, NVL, NWD1, NXF1, NXF3, NXN, NXNL1, NXNL2, NXPE1, NXPE2, NXPE3, NXPH1, NXPH2, NXPH3, NXPH4, NXT1, NXT2, NYAP1, NYAP2, NYNRIN, OAF, OARD1,
OAS1, OAS2, OAS3, OASL, OAT, OAZ1, OAZ2, OAZ3, OBI1, OBP2B, OBSCN, OBSCN-AS1, OBSL1, OCA2, OCC1, OCEL1, OCIAD1, OCIAD2, OCLN, OCM, OCM2, OCRL, OCSTAMP, ODAD1, ODAD2,
ODAD3, ODAD4, ODAM, ODAPH, ODC1, ODF1, ODF2, ODF2L, ODF4, ODR4, OFCC1, OFD1, OGA, OGDH, OGDHL, OGFOD1, OGFOD2, OGFOD3, OGFR, OGFRL1, OGG1, OGN, OGT, OIP5, OIT3,
OLA1, OLAH, OLFM1, OLFM2, OLFM3, OLFM4, OLFML1, OLFML2A, OLFML2B, OLFML3, OLIG1, OLR1, OMA1, OMG, OMP, ONECUT1, ONECUT2, OOEP, OOSP2, OOSP4A, OOSP4B, OPA1, OPA3, OPALIN, OPCML,
OPHN1, OPLAH, OPN1SW, OPN3, OPN5, OPRD1, OPRK1, OPRL1, OPRM1, OPTC, OPTN, OR10A4, OR10A5, OR10A7, OR10D3, OR10G3, OR10G6, OR10G7, OR10J1, OR10J5, OR10K1, OR10Q1, OR10V1, OR10Z1, OR11A1,
OR13C2, OR13C8, OR13G1, OR13J1, OR14A16, OR1A1, OR1C1, OR1J1, OR1K1, OR2A12, OR2A25, OR2A5, OR2A7, OR2AE1, OR2AG1, OR2AJ1, OR2B6, OR2C3, OR2D2, OR2D3, OR2F1, OR2F2, OR2H1, OR2H2, OR2I1,
OR2L13, OR2S2, OR2T33, OR2W3, OR3A1, OR4B1, OR4D2, OR4D5, OR4D6, OR4D9, OR4F15, OR4F6, OR4K1, OR4K17, OR4K2, OR4K5, OR4Q2, OR51B5, OR51D1, OR51G2, OR51J1, OR51L1, OR51M1, OR51Q1, OR51S1,
OR51V1, OR52B6, OR52D1, OR52E6, OR52E8, OR52I1, OR52I2, OR52J3, OR52K2, OR52N1, OR52N4, OR56B4, OR5A1, OR5A2, OR5AS1, OR5AU1, OR5B12, OR5B2, OR5B21, OR5B3, OR5H15, OR5I1, OR5K4, OR5M1, OR5M11,
OR5M3, OR5P3, OR6A2, OR6B1, OR6B3, OR6C3, OR6C65, OR6C68, OR6C74, OR6C76, OR6J1, OR6N1, OR6S1, OR6T1, OR7A5, OR7E24, OR7G1, OR8B12, OR8B8, OR8D4, OR8G1, OR8G5, OR8I2, OR8K5, OR8S1,
OR9A2, OR9G1, OR9G4, OR9K2, OR9Q1, OR9Q2, ORAI1, ORAI2, ORAI3, ORC1, ORC2, ORC3, ORC4, ORC5, ORC6, ORM1, ORM2, ORMDL1, ORMDL2, ORMDL3, OS9, OSBP, OSBP2, OSBPL10, OSBPL11,
OSBPL1A, OSBPL2, OSBPL3, OSBPL5, OSBPL6, OSBPL7, OSBPL8, OSBPL9, OSCAR, OSCP1, OSER1, OSGEP, OSGEPL1, OSGIN1, OSGIN2, OSM, OSMR, OSR1, OSR2, OST4, OSTC, OSTF1, OSTM1, OSTN, OTOA,
OTOF, OTOG, OTOGL, OTOL1, OTOP1, OTOP2, OTOP3, OTOR, OTOS, OTP, OTUB1, OTUB2, OTUD1, OTUD3, OTUD4, OTUD5, OTUD6B, OTUD7A, OTUD7B, OTULIN, OTULINL, OTX1, OTX2, OVCA2, OVCH1,
OVCH2, OVGP1, OVOL1, OVOL2, OVOL3, OXA1L, OXCT1, OXER1, OXGR1, OXLD1, OXNAD1, OXR1, OXSM, OXSR1, OXT, OXTR, P2RX2, P2RX3, P2RX4, P2RX5, P2RX6, P2RX7, P2RY1, P2RY10, P2RY11,
P2RY12, P2RY14, P2RY2, P2RY6, P2RY8, P3H1, P3H2, P3H3, P3H4, P3R3URF, P3R3URF-PIK3R3, P4HA1, P4HA2, P4HA3, P4HB, P4HTM, PA2G4, PAAF1, PAAT, PABIR1, PABIR2, PABIR3, PABPC1, PABPC1L, PABPC3,
PABPC4, PABPC4L, PABPC5, PABPN1, PABPN1L, PACC1, PACRG, PACRGL, PACS1, PACS2, PACSIN1, PACSIN2, PACSIN3, PADI1, PADI2, PADI3, PADI4, PADI6, PAEP, PAF1, PAFAH1B1, PAFAH1B2, PAFAH1B3, PAFAH2, PAG1,
PAGE2, PAGE3, PAGR1, PAH, PAICS, PAIP1, PAIP2, PAIP2B, PAK1, PAK1IP1, PAK2, PAK3, PAK4, PAK5, PAK6, PALB2, PALD1, PALLD, PALM, PALM2AKAP2, PALM3, PALMD, PALS1, PALS2, PAM,
PAM16, PAMR1, PAN2, PAN3, PANK1, PANK2, PANK3, PANK4, PANO1, PANX1, PANX2, PANX3, PAOX, PAPLN, PAPOLA, PAPOLB, PAPOLG, PAPPA, PAPSS1, PAPSS2, PAQR3, PAQR4, PAQR5, PAQR6, PAQR7,
PAQR8, PAQR9, PARD3, PARD3B, PARD6A, PARD6B, PARD6G, PARG, PARK7, PARL, PARM1, PARN, PARP1, PARP10, PARP11, PARP12, PARP14, PARP15, PARP16, PARP2, PARP3, PARP4, PARP6, PARP8, PARP9,
PARPBP, PARS2, PARVA, PARVB, PARVG, PASD1, PASK, PATE3, PATJ, PATL1, PATL2, PATZ1, PAWR, PAX1, PAX2, PAX4, PAX5, PAX6, PAX7, PAX8, PAX9, PAXBP1, PAXIP1, PAXX, PBDC1,
PBK, PBLD, PBRM1, PBX1, PBX2, PBX3, PBX4, PBXIP1, PC, PCARE, PCBD1, PCBD2, PCBP1, PCBP2, PCBP3, PCBP4, PCCA, PCCB, PCDH1, PCDH10, PCDH12, PCDH15, PCDH17, PCDH18, PCDH19,
PCDH20, PCDH7, PCDH8, PCDH9, PCDHA1, PCDHA11, PCDHA13, PCDHA2, PCDHA4, PCDHA6, PCDHA9, PCDHAC1, PCDHAC2, PCDHB10, PCDHB11, PCDHB12, PCDHB13, PCDHB14, PCDHB15, PCDHB16, PCDHB2, PCDHB3, PCDHB4, PCDHB5, PCDHB6,
PCDHB7, PCDHB8, PCDHB9, PCDHGA1, PCDHGA10, PCDHGA11, PCDHGA12, PCDHGA2, PCDHGA3, PCDHGA5, PCDHGA6, PCDHGA8, PCDHGA9, PCDHGB1, PCDHGB2, PCDHGB3, PCDHGB4, PCDHGB5, PCDHGB6, PCDHGB7, PCDHGC3, PCDHGC4, PCED1A, PCED1B, PCF11,
PCGF1, PCGF2, PCGF3, PCGF5, PCGF6, PCID2, PCIF1, PCK1, PCK2, PCLAF, PCLO, PCM1, PCMT1, PCMTD1, PCMTD2, PCNA, PCNP, PCNT, PCNX1, PCNX2, PCNX3, PCNX4, PCOLCE, PCOLCE2, PCP4,
PCP4L1, PCSK1, PCSK1N, PCSK2, PCSK4, PCSK5, PCSK6, PCSK7, PCSK9, PCTP, PCYOX1, PCYOX1L, PCYT1A, PCYT1B, PCYT2, PDAP1, PDC, PDCD1, PDCD10, PDCD11, PDCD1LG2, PDCD2, PDCD2L, PDCD4, PDCD5,
PDCD6, PDCD6IP, PDCD7, PDCL, PDCL2, PDCL3, PDE10A, PDE11A, PDE12, PDE1A, PDE1B, PDE1C, PDE2A, PDE3A, PDE3B, PDE4A, PDE4B, PDE4C, PDE4D, PDE4DIP, PDE5A, PDE6A, PDE6B, PDE6C, PDE6D,
PDE6H, PDE7A, PDE7B, PDE8A, PDE8B, PDE9A, PDF, PDGFA, PDGFB, PDGFC, PDGFD, PDGFRA, PDGFRB, PDGFRL, PDHA1, PDHA2, PDHB, PDHX, PDIA2, PDIA3, PDIA4, PDIA5, PDIA6, PDIK1L, PDILT,
PDK1, PDK2, PDK3, PDK4, PDLIM1, PDLIM2, PDLIM3, PDLIM4, PDLIM5, PDLIM7, PDP1, PDP2, PDPK1, PDPN, PDPR, PDRG1, PDS5A, PDS5B, PDSS1, PDSS2, PDX1, PDXDC1, PDXK, PDXP, PDYN,
PDZD11, PDZD2, PDZD4, PDZD7, PDZD8, PDZD9, PDZK1, PDZK1IP1, PDZRN3, PDZRN4, PEA15, PEAK1, PEAK3, PEAR1, PEBP1, PEBP4, PECAM1, PECR, PEDS1, PEDS1-UBE2V1, PEF1, PEG10, PEG3, PELI1, PELI2,
PELI3, PELO, PELP1, PEMT, PENK, PEPD, PER1, PER2, PER3, PERCC1, PERM1, PERP, PES1, PET100, PET117, PEX1, PEX10, PEX11A, PEX11B, PEX11G, PEX12, PEX13, PEX14, PEX16, PEX19
